Transcription factor: MYOD1 (myogenic differentiation 1)
Species: Homo sapiens
Database: ChEA3 tissue library, adipose
Content: genes co-expressed with the factor in samples of this tissue

Co-expressed genes (300):
PAX7, RAPSN, MYMK, MYL11, ACTC1, MYBPH, UTS2R, TNNI1, MYH3, CHRNA1, CACNG1, DOK7, SHD, SCT, SMPX, MYF5, CHRND, RPL7P3, GREP1, SOX8, PRKAG3, HJV, TNNT2, KLHL41, SRL,
MEGF10, TNNC1, C6orf15, DUSP13B, ACTN2, CACNA1S, VGLL2, MYO18B, SBK2, FNDC5, SCN5A, FOLR1, SSTR5, CAV3, UNC45B, PRR32, ARPP21, COX6A2, VASH2, KREMEN2, SMYD1, HSPB3, ASB5, TRIM54, CAVIN4,
ITGB6, MYL4, LCE3A, PCDH8, KISS1, OTOF, CEACAM16, CHRNG, ADGRA1, NOTUM, PITX3, STAC3, FITM1, TAS1R1, AGTR2, SYNPO2L, FGFR4, RAB15, PACSIN1, CSDC2, SGCA, XIRP1, POU4F1, STYXL2, MYL1,
MYBPC2, CDH15, FXYD4, RP4-614C10.4, RP11-799D4.1, RP11-134G8.2, RP11-766F14.2, ENO3, HS6ST2, INS-IGF2, KRT80, MSTN, CTD-2195M15.1, TNNT1, HTR3E, TRIM55, PPFIA4, CNPY1, SRPK3, CCDC185, C1orf105, NEU2, C1QL4, WNT10A, CH507-42P11.2,
KCNF1, HS3ST5, NMRK2, MSGN1, ANKRD1, TACR3, SERPINA11, MMP11, ELAVL2, TTC4P1, KLHL40, KCNH2, RYR1, MYF6, ASH2LP1, RP11-146F11.4, IL17B, NES, HES6, JPH2, CACNG4, ERFE, IGSF23, TTC9, KCNA10,
TPRX1P1, ARNT2, SSTR4, NGFR, FAM166AP4, CHRNB1, MAPK15, TMSB15A, SNRPFP2, HMGA1P7, CTD-2503O16.1, APOL5, EFNA2, FTLP15, RCAN1, ADAMTS7P3, MEX3A, LRRC14B, RP11-529A4.4, JPT1, POSTN, AJUBA, NCAM1, COL26A1, IL20RA,
HMGN1P20, TEAD4, SLC7A5, ADAM19, UNCX, GPC2, RP11-718L23.1, IGFBPL1, RP11-241I20.4, RP11-365D23.2, NXPH2, ATXN3L, SH3GL3, FOXO6, LZTS1, SCX, AC079781.5, HHIPL2, DES, INHBE, Z83313.1, ANKRD20A18P, PRPS1, FLNC, MROH7-TTC4,
AL356806.3, ARSI, ENAH, ALPL, CRACD, MYOM3, MYL10, WNT9A, PRR35, CCNA1, CACNB1, SEPTIN7P3, SKP2, MYL2, MYOZ2, GNG8, BCRP3, MISP, HRC, GLRA4, SHROOM3, AC005307.3, HCN2, RBM24, L1TD1,
SAMD11, ACAN, ACTA1, ENO1P2, SPATS2L, JPH1, CDK5R1, TENM2, RP11-775L16.1, NCS1, GUCA1A, CRMP1, LRRN1, MYL6B, RP11-764I5.1, TAGLN, RP11-386M24.5, AC021876.4, CRABP1, LBX1, SYT8, PTK7, RP1-8B22.2, EN2, PPP2R3B,
ZAR1, CICP11, TMEM108, EGLN3, CTD-2323K18.3, RP11-495P10.9, ASB2, LINGO2, AC018867.1, FGF21, NEB, CH507-9B2.2, CTD-2587H24.1, RPL21P133, AC074290.1, PROB1, RP11-376N17.4, CENPF, NUDT10, MRLN, EPHB3, SLC7A3, KCNIP1, TMEM25, CALR4P,
EXTL1, ACTA2, CSTP2, TMEM132E, CNN1, PPME1, CKM, RIIAD1, H1-9P, RP11-666A20.3, AGPAT5, MYOG, IL6RP1, RP11-622O11.5, CYP2W1, KRT40, DYSF, AC009237.17, AC009238.7, GABRA5, HS3ST4, ARSH, ERCC2, PDLIM7, GDF6,
UHRF1, ACTG1, ZNF519P4, RPE65, CERS1, RP11-548B3.3, NALF2, PTPRN, SETP12, RELL2, WDR5, SDK2, RP11-321E2.10, ZNF668, SSU72L6, FAM24A, PRSS56, RP11-815I9.5, HMGB3P15, TH, KRT16P4, DNAJB11, ADAMTS7, TRIM36, FHL3
